Organism: Mus musculus
Source: miEAA, miRBase Seed family mature

microRNAs (1):
- mmu-miR-714

microRNA set: GACGAGG
